# Kinome_526

Organism: Homo sapiens
Source: DSigDB
Evidence: kinase inhibitor profiling, Roche panel

Targets (2):
- NTRK3 (neurotrophic receptor tyrosine kinase 3): Ki 5.01187 nM
- FLT1 (fms related receptor tyrosine kinase 1): Ki 10.0 nM
